Structure: mammary gland (part 2 of 2)
Species: Mus musculus
Database: Alliance of Genome Resources curated wild-type expression
Identifier: EMAPA:17759
Parent terms: is a integumental system gland; is a exocrine gland; part of integumental system
Child terms with annotated genes: mammary gland epithelium (45); mammary mesenchyme (33); mammary gland connective tissue (12); mammary gland duct (20); nipple (2); mammary gland alveolus (3); mammary gland smooth muscle (1)
Aspect: anatomical structure

Genes expressed here, continued:
- Lpar1: (TS28, knock-in reporter) PMID:24194600; (TS28, RT-PCR)
- Lpar6: (TS28, knock-in reporter) PMID:24194600
- Lpp (LIM domain containing preferred translocation partner in lipoma): (TS28, knock-in reporter) PMID:24194600
- Lrp1: (TS28, knock-in reporter) PMID:24194600
- Lrrc49: (TS28, knock-in reporter) PMID:24194600
- Lrrc8a: (TS28, knock-in reporter) PMID:24194600
- Lrrcc1: (TS28, knock-in reporter) PMID:24194600
- Lrrfip1: (TS28, knock-in reporter) PMID:24194600
- Lrrk1: (TS28, knock-in reporter) PMID:24194600
- Ltbp1: (TS28, RT-PCR) PMID:24262428
- Ltbp2: (TS28, knock-in reporter) PMID:24194600
- Ltbr: (TS28, RT-PCR)
- Lyn: (TS28, RT-PCR)
- Macir: (TS28, knock-in reporter) PMID:24194600
- Macrod2: (TS28, RT-PCR) PMID:30619475
- Mag (myelin-associated glycoprotein): (TS28, RT-PCR)
- Map2k6: (TS28, RT-PCR)
- Map3k1: (TS28, RT-PCR)
- Map4k2: (TS28, RT-PCR)
- Mapk1: (TS28, RT-PCR)
- Mapk15: (TS28, knock-in reporter) PMID:24194600
- Mapk3: (TS28, RT-PCR)
- Mapre1: (TS28, RT-PCR)
- Marchf3: (TS28, knock-in reporter) PMID:24194600
- Mars2 (methionine-tRNA synthetase 2 (mitochondrial)): (TS28, knock-in reporter) PMID:24194600
- Mast3: (TS28, knock-in reporter) PMID:24194600
- Mcl1: (TS28, RT-PCR)
- Mcm7: (TS28, RT-PCR)
- Mdm2: (TS28, RT-PCR)
- Mdp1: (TS28, knock-in reporter) PMID:24194600
- Mea1: (TS28, RT-PCR)
- Med11: (TS28, knock-in reporter) PMID:24194600
- Meltf: (TS28, RT-PCR) PMID:15716025
- Mettl28: (TS28, knock-in reporter) PMID:24194600
- Mfge8: (TS28, RT-PCR) PMID:15951990
- Mfsd2a: (TS28, knock-in reporter) PMID:24194600
- Mfsd8: (TS28, knock-in reporter) PMID:24194600
- Micos13: (TS28, knock-in reporter) PMID:24194600
- Mitf (melanogenesis associated transcription factor): (TS28, RT-PCR)
- Mki67: (TS28, immunohistochemistry) PMID:15805422
- Mme: (TS28, RT-PCR)
- Mmp7 (matrix metallopeptidase 7): (TS28, RT-PCR) PMID:7579699; (TS28, RT-PCR)
- Mnat1: (TS28, RT-PCR)
- Mns1: (TS28, RT-PCR)
- Mob2 (MOB kinase activator 2): (TS28, knock-in reporter) PMID:24194600
- Moxd1 (monooxygenase, DBH-like 1): (TS28, knock-in reporter) PMID:24194600
- Mpzl1: (TS28, knock-in reporter) PMID:24194600
- Mrm3: (TS28, knock-in reporter) PMID:24194600
- Mrpl47: (TS28, knock-in reporter) PMID:24194600
- Mrpl51: (TS28, knock-in reporter) PMID:24194600
- Mrpl58: (TS28, knock-in reporter) PMID:24194600
- Mrps25: (TS28, knock-in reporter) PMID:24194600
- Ms4a1: (TS28, RT-PCR)
- Msn: (TS28, knock-in reporter) PMID:24194600
- Msr1: (TS28, RT-PCR)
- Msx1: (TS28, northern) PMID:8787747
- Msx2: (TS28, northern) PMID:8787747
- mt-Nd3: (TS28, RT-PCR)
- Mtch2: (TS28, knock-in reporter) PMID:24194600
- Mtcp1: (TS28, RT-PCR)
- Muc1: (TS28, immunohistochemistry) PMID:1425334; (TS28, northern) PMID:1425334; 1 more
- Myc (Myc proto-oncogene, bHLH transcription factor): (TS28, RT-PCR) PMID:23307470
- Myf5: (TS28, RT-PCR)
- Myh1: (TS28, RT-PCR)
- Myh11: (TS28, RT-PCR)
- Myl4: (TS28, RT-PCR)
- Myl6 (myosin, light polypeptide 6, alkali, smooth muscle and non-muscle): (TS28, RT-PCR)
- Nbr1: (TS28, knock-in reporter) PMID:24194600
- Ndufv1: (TS28, knock-in reporter) PMID:24194600
- Nedd4: (TS28, knock-in reporter) PMID:24194600
- Nefh: (TS28, RT-PCR)
- Nefl: (TS28, RT-PCR)
- Nek7: (TS28, knock-in reporter) PMID:24194600
- Neurl1a: (TS28, northern) PMID:11585928
- Nf1: (TS28, RT-PCR)
- Nfatc4: (TS28, knock-in reporter) PMID:24194600
- Nfil3: (TS28, knock-in reporter) PMID:24194600
- Nfx1: (TS28, RT-PCR) PMID:12047746
- Ngf: (TS28, RT-PCR)
- Nid1: (TS28, RT-PCR)
- Nisch: (TS28, knock-in reporter) PMID:24194600
- Nit1: (TS28, western) PMID:16864578
- Nme1: (TS28, knock-in reporter) PMID:12848338
- Nop10: (TS28, knock-in reporter) PMID:24194600
- Nos1: (TS28, RT-PCR)
- Nos2: (TS28, RT-PCR)
- Nos3: (TS28, RT-PCR)
- Notch1: (TS28, knock-in reporter) PMID:24194600; (TS28, RT-PCR); 1 more
- Notch2: (TS28, RT-PCR)
- Notch3: (TS28, knock-in reporter) PMID:24194600; (TS28, RT-PCR)
- Notch4: (TS28, RT-PCR)
- Nr2c2: (TS28, RT-PCR)
- Nrbp2: (TS28, knock-in reporter) PMID:24194600
- Nsun5: (TS28, knock-in reporter) PMID:24194600
- Nt5e: (TS28, RT-PCR)
- Ntan1: (TS28, RT-PCR)
- Ntaq1: (TS28, knock-in reporter) PMID:24194600
- Nub1: (TS28, knock-in reporter) PMID:24194600
- Nup62 (nucleoporin 62): (TS28, knock-in reporter) PMID:24194600
- Nxn: (TS28, knock-in reporter) PMID:24194600
- Oaz1 (ornithine decarboxylase antizyme 1): (TS28, RT-PCR)
- Ocln: (TS28, RT-PCR)
- Odc1: (TS28, knock-in reporter) PMID:24194600
- Opn1sw: (TS28, RT-PCR)
- Oprd1: (TS28, RT-PCR)
- Oprl1: (TS28, RT-PCR)
- Otop1: (TS28, RT-PCR) PMID:12651873
- Oxtr: (TS28, knock-in reporter) PMID:24194600
- P2ry1: (TS28, RT-PCR)
- Pafah1b2: (TS28, RT-PCR)
- Pafah1b3: (TS28, RT-PCR)
- Pank3: (TS28, knock-in reporter) PMID:24194600
- Paox: (TS28, RT-PCR) PMID:12660232
- Paqr7: (TS28, knock-in reporter) PMID:24194600
- Pawr: (TS28, knock-in reporter) PMID:24194600
- Pcgf1: (TS28, knock-in reporter) PMID:24194600
- Pcnx3: (TS28, knock-in reporter) PMID:24194600
- Pcp4l1 (Purkinje cell protein 4-like 1): (TS28, knock-in reporter) PMID:24194600
- Pcx: (TS28, knock-in reporter) PMID:24194600
- Pcyt1a: (TS28, RT-PCR) PMID:12842190
- Pcyt1b: (TS28, RT-PCR) PMID:12842190
- Pde8a: (TS28, knock-in reporter) PMID:24194600
- Pdgfa: (TS28, RT-PCR)
- Pdgfrb: (TS28, knock-in reporter) PMID:24194600
- Pdia3 (protein disulfide isomerase associated 3): (TS28, RT-PCR)
- Pdx1: (TS28, RT-PCR)
- Penk: (TS28, RT-PCR)
- Pepd: (TS28, RT-PCR)
- Pfdn6: (TS28, knock-in reporter) PMID:24194600
- Pgr: (TS28, RT-PCR) PMID:23307470
- Phka2: (TS28, knock-in reporter) PMID:24194600
- Pibf1: (TS28, knock-in reporter) PMID:24194600
- Pim1 (Pim1, proto-oncogene, serine/threonine kinase): (TS28, northern) PMID:15199164; (TS28, northern) PMID:9294606
- Pim2: (TS28, northern) PMID:9294606; (TS28, northern) PMID:15199164
- Pim3: (TS28, northern) PMID:15199164
- Pink1: (TS28, knock-in reporter) PMID:24194600
- Pinx1: (TS28, RT-PCR) PMID:21436583
- Pip4k2c: (TS28, knock-in reporter) PMID:24194600
- Pip5k1c: (TS28, knock-in reporter) PMID:24194600
- Pitrm1: (TS28, RT-PCR) PMID:19877269
- Pkd1: (TS28, knock-in reporter) PMID:24194600
- Pkia: (TS28, RT-PCR)
- Pkib (protein kinase inhibitor beta, cAMP dependent, testis specific): (TS28, RT-PCR)
- Pla2g2c: (TS28, RT-PCR)
- Plat: (TS28, knock-in reporter) PMID:24194600
- Plcb1: (TS28, RT-PCR)
- Plcg1: (TS28, RT-PCR)
- Plk4: (TS28, RT-PCR)
- Pmepa1 (prostate transmembrane protein, androgen induced 1): (TS28, knock-in reporter) PMID:24194600
- Pml: (TS28, RT-PCR)
- Pms1: (TS28, knock-in reporter) PMID:24194600
- Pnoc: (TS28, RT-PCR)
- Podn (podocan): (TS28, knock-in reporter) PMID:24194600
- Pom121: (TS28, knock-in reporter) PMID:24194600
- Pon1: (TS28, RT-PCR)
- Pon2: (TS28, RT-PCR)
- Pon3: (TS28, RT-PCR)
- Pou2af1: (TS28, RT-PCR)
- Pparg: (TS28, knock-in reporter) PMID:24194600
- Ppm1d: (TS28, RT-PCR) PMID:10756097
- Ppm1g: (TS28, RT-PCR)
- Ppox: (TS28, RT-PCR)
- Ppp1r11: (TS28, RT-PCR) PMID:17342733
- Ppp1r35: (TS28, knock-in reporter) PMID:24194600
- Ppp2cb: (TS28, knock-in reporter) PMID:24194600
- Prdx2: (TS28, RT-PCR)
- Prdx3: (TS28, RT-PCR)
- Prelp: (TS28, knock-in reporter) PMID:24194600
- Prkab1 (protein kinase, AMP-activated, beta 1 non-catalytic subunit): (TS28, knock-in reporter) PMID:24194600
- Prkaca: (TS28, RT-PCR)
- Prkacb: (TS28, RT-PCR)
- Prkar1b: (TS28, RT-PCR)
- Prkar2a: (TS28, RT-PCR)
- Prkca (protein kinase C, alpha): (TS28, RT-PCR)
- Prkcd: (TS28, RT-PCR)
- Prkcg: (TS28, RT-PCR)
- Prkch: (TS28, RT-PCR)
- Prkcq (protein kinase C, theta): (TS28, RT-PCR)
- Prkcz: (TS28, RT-PCR)
- Prkd1: (TS28, RT-PCR)
- Prlr: (TS28, RT-PCR)
- Prpf6: (TS28, knock-in reporter) PMID:24194600
- Prr15l: (TS28, knock-in reporter) PMID:24194600
- Prune1: (TS28, knock-in reporter) PMID:24194600
- Psap: (TS28, RT-PCR)
- Psen1: (TS28, knock-in reporter) PMID:24194600; (TS28, RT-PCR)
- Psmc1: (TS28, RT-PCR)
- Psmc6: (TS28, knock-in reporter) PMID:24194600
- Psmd5: (TS28, knock-in reporter) PMID:24194600
- Psme1: (TS28, knock-in reporter) PMID:24194600
- Ptcd3: (TS28, knock-in reporter) PMID:24194600
- Ptch2: (TS28, knock-in reporter) PMID:24194600
- Pten: (TS28, immunohistochemistry) PMID:20194734; (TS28, western) PMID:20194734
- Ptger1: (TS28, RT-PCR)
- Ptger2: (TS28, RT-PCR)
- Ptger3: (TS28, RT-PCR)
- Ptgir: (TS28, RT-PCR)
- Ptk2: (TS28, RT-PCR)
- Ptms: (TS28, knock-in reporter) PMID:24194600
- Ptn: (TS28, RT-PCR)
- Ptpn11: (TS28, RT-PCR)
- Ptpn14: (TS28, knock-in reporter) PMID:24194600
- Ptpn18 (protein tyrosine phosphatase, non-receptor type 18): (TS28, RT-PCR)
- Ptpn4: (TS28, RT-PCR) PMID:19107198
- Pvalb: (TS28, RT-PCR)
- Pygo2 (pygopus 2): (TS28, knock-in reporter) PMID:24194600
- Rab11fip5: (TS28, knock-in reporter) PMID:24194600
- Rab3ip (RAB3A interacting protein): (TS28, knock-in reporter) PMID:24194600
- Rabac1: (TS28, knock-in reporter) PMID:24194600
- Rad1 (RAD1 checkpoint DNA exonuclease): (TS28, knock-in reporter) PMID:24194600
- Rad21: (TS28, RT-PCR)
- Raf1 (Raf1 proto-oncogene, serine/threonine kinase): (TS28, northern) PMID:1690378
- Rap2b: (TS28, knock-in reporter) PMID:24194600
- Rapgef1: (TS28, knock-in reporter) PMID:24194600
- Rara: (TS28, RT-PCR)
- Rasa1: (TS28, knock-in reporter) PMID:24194600
- Rasa3: (TS28, knock-in reporter) PMID:24194600
- Rb1: (TS28, western) PMID:10380928
- Rbl2: (TS28, knock-in reporter) PMID:24194600
- Rbm22 (RNA binding motif protein 22): (TS28, knock-in reporter) PMID:24194600
- Rbm34: (TS28, knock-in reporter) PMID:24194600
- Rbms1: (TS28, knock-in reporter) PMID:24194600
- Rcc2: (TS28, knock-in reporter) PMID:24194600
- Rer1: (TS28, knock-in reporter) PMID:24194600
- Ret: (TS28, RT-PCR)
- Retnla: (TS28, northern) PMID:11209052
- Rev3l: (TS28, knock-in reporter) PMID:24194600
- Rexo2: (TS28, knock-in reporter) PMID:24194600
- Rgl2: (TS28, RT-PCR)
- Rgp1: (TS28, knock-in reporter) PMID:24194600
- Rhobtb2: (TS28, northern) PMID:15567721; (TS28, RT-PCR) PMID:15567721
- Rhod: (TS28, RT-PCR)
- Ric8a: (TS28, knock-in reporter) PMID:24194600
- Ric8b: (TS28, knock-in reporter) PMID:24194600
- Rida: (TS28, RT-PCR)
- Rilpl2: (TS28, knock-in reporter) PMID:24194600
- Rin3: (TS28, knock-in reporter) PMID:24194600
- Riok2: (TS28, knock-in reporter) PMID:24194600
- Rmp64: (TS28, knock-in reporter) PMID:24194600
- Rnase1: (TS28, RT-PCR)
- Rnf10: (TS28, knock-in reporter) PMID:24194600
- Rnf121: (TS28, knock-in reporter) PMID:24194600
- Rnf13: (TS28, knock-in reporter) PMID:24194600
- Rnf25: (TS28, knock-in reporter) PMID:24194600
- Rora: (TS28, RT-PCR)
- Rp9: (TS28, knock-in reporter) PMID:24194600
- Rpl7l1: (TS28, knock-in reporter) PMID:24194600
- Rplp0: (TS28, northern) PMID:8787747
- Rprd1b: (TS28, western) PMID:22264791
- Rps29: (TS28, RT-PCR)
- Rps4x: (TS28, RT-PCR)
- Rpsa: (TS28, RT-PCR)
- Rras: (TS28, RT-PCR)
- Rras2: (TS28, RT-PCR) PMID:22535521
- Rrm1: (TS28, knock-in reporter) PMID:24194600
- Rrp8 (ribosomal RNA processing 8): (TS28, knock-in reporter) PMID:24194600
- Rtkn: (TS28, RT-PCR)
- Runx1: (TS28, nuclease S1) PMID:11483356
- Runx3: (TS28, nuclease S1) PMID:11483356
- Ryk: (TS28, RT-PCR)
- Safb: (TS28, RT-PCR) PMID:15798188
- Sars1: (TS28, knock-in reporter) PMID:24194600
- Sart1 (squamous cell carcinoma antigen recognized by T cells 1): (TS28, knock-in reporter) PMID:24194600
- Scg3: (TS28, RT-PCR)
- Scgb3a1 (secretoglobin, family 3A, member 1): (TS28, RT-PCR) PMID:12175512
- Scgb3a2: (TS28, RT-PCR) PMID:12175512
- Sdf4: (TS28, RT-PCR)
- Sdha: (TS28, knock-in reporter) PMID:24194600
- Sele: (TS28, RT-PCR)
- Sem1 (SEM1, 26S proteasome complex subunit): (TS28, RT-PCR)
- Serpinb5: (TS28, knock-in reporter) PMID:24194600; (TS28, RT-PCR)
- Sesn1 (sestrin 1): (TS28, knock-in reporter) PMID:24194600
- Sfxn1: (TS28, knock-in reporter) PMID:24194600
- Sgpl1 (sphingosine phosphate lyase 1): (TS28, knock-in reporter) PMID:24194600
- Shc3: (TS28, RT-PCR)
- Sipa1l1: (TS28, knock-in reporter) PMID:24194600
- Sirt1: (TS28, northern) PMID:12482959
- Six1: (TS26, RT-PCR) PMID:20074369; (TS27, northern) PMID:20074369; 1 more
- Six2: (TS26, RT-PCR) PMID:20074369
- Six4: (TS26, RT-PCR) PMID:20074369
- Six5: (TS26, RT-PCR) PMID:20074369
- Skint10: (TS28, RT-PCR) PMID:18408721
- Skint11: (TS28, RT-PCR) PMID:18408721
- Skint2: (TS28, RT-PCR) PMID:18408721
- Skint3: (TS28, RT-PCR) PMID:18408721
- Skint4: (TS28, RT-PCR) PMID:18408721
- Skint5: (TS28, RT-PCR) PMID:18408721
- Skint6: (TS28, RT-PCR) PMID:18408721
- Skint7: (TS28, RT-PCR) PMID:18408721
- Skint8: (TS28, RT-PCR) PMID:18408721
- Skint9: (TS28, RT-PCR) PMID:18408721
- Slc11a1: (TS28, RT-PCR)
- Slc1a1: (TS28, RT-PCR)
- Slc1a2: (TS28, RT-PCR)
- Slc22a1: (TS28, northern) PMID:8854860
- Slc22a6: (TS28, RT-PCR)
- Slc23a3: (TS28, RT-PCR)
- Slc25a3: (TS28, knock-in reporter) PMID:24194600
- Slc25a35: (TS28, knock-in reporter) PMID:24194600
- Slc26a2: (TS28, RT-PCR)
- Slc2a1: (TS28, RT-PCR)
- Slc2a4: (TS28, RT-PCR)
- Slc31a1: (TS28, RNA in situ) PMID:11391004
- Slc39a7: (TS28, knock-in reporter) PMID:24194600
- Slc50a1 (solute carrier family 50 (sugar transporter), member 1): (TS28, knock-in reporter) PMID:24194600
- Slc6a12 (solute carrier family 6 (neurotransmitter transporter, betaine/GABA), member 12): (TS28, RT-PCR)
- Slc6a13: (TS28, RT-PCR)
- Slc6a9: (TS28, RT-PCR)
- Slc75a1: (TS28, knock-in reporter) PMID:24194600
- Slc7a14: (TS28, RT-PCR) PMID:24670872
- Smarcd2: (TS28, knock-in reporter) PMID:24194600
- Smc2: (TS28, RT-PCR)
- Smim8: (TS28, knock-in reporter) PMID:24194600
- Smurf1: (TS28, knock-in reporter) PMID:24194600
- Snai2: (TS28, knock-in reporter) PMID:24194600
- Snapc1 (small nuclear RNA activating complex, polypeptide 1): (TS28, knock-in reporter) PMID:24194600
- Snapin: (TS28, knock-in reporter) PMID:24194600
- Snx18: (TS28, knock-in reporter) PMID:24194600
- Snx3: (TS28, knock-in reporter) PMID:24194600
- Sorl1: (TS28, knock-in reporter) PMID:24194600
- Sort1: (TS28, knock-in reporter) PMID:24194600
- Sostdc1: (TS26, RNA in situ) PMID:30089273
- Sox14: (TS28, RT-PCR)
- Sox15 (SRY (sex determining region Y)-box 15): (TS28, RT-PCR)
- Sox18: (TS28, knock-in reporter) PMID:24194600
- Sox2: (TS28, RT-PCR)
- Sox4: (TS28, RT-PCR)
- Sox6 (SRY (sex determining region Y)-box 6): (TS28, RT-PCR)
- Sox7: (TS28, RT-PCR)
- Sox8: (TS28, RT-PCR)
- Sox9 (SRY (sex determining region Y)-box 9): (TS28, RT-PCR)
- Spast: (TS28, knock-in reporter) PMID:24194600
- Spi1: (TS28, knock-in reporter) PMID:24194600
- Spin1: (TS28, knock-in reporter) PMID:24194600
- Spry1 (sprouty RTK signaling antagonist 1): (TS28, RT-PCR) PMID:27621461
- Spry4: (TS28, RT-PCR) PMID:27621461
- Sqle: (TS28, RT-PCR)
- Sqstm1: (TS28, RT-PCR)
- Src: (TS28, RT-PCR)
- Srms: (TS28, RT-PCR)
- Srp9: (TS28, knock-in reporter) PMID:24194600
- Ssbp2: (TS28, knock-in reporter) PMID:24194600
- Sst: (TS28, RT-PCR)
- Sstr4 (somatostatin receptor 4): (TS28, RT-PCR)
- St3gal1: (TS28, RT-PCR) PMID:10381338
- St3gal2: (TS28, RT-PCR) PMID:10381338
- St3gal3: (TS28, RT-PCR) PMID:10381338
- St3gal4: (TS28, RT-PCR) PMID:10381338
- St6gal1: (TS28, RT-PCR) PMID:10381338
- St6galnac1: (TS28, RT-PCR) PMID:10381338
- St6galnac2: (TS28, RT-PCR) PMID:10381338
- St6galnac3: (TS28, RT-PCR) PMID:10381338; (TS28, RT-PCR) PMID:10207017
- St6galnac4: (TS28, RT-PCR) PMID:10381338; (TS28, northern) PMID:10207017
- St8sia1: (TS28, RT-PCR)
- Stat1: (TS28, RT-PCR)
- Stat3: (TS28, RT-PCR)
- Stat5a: (TS28, RT-PCR)
- Stat5b: (TS28, RT-PCR)
- Stk16 (serine/threonine kinase 16): (TS28, RNA in situ) PMID:9817935; (TS28, northern) PMID:9817935
- Stox2: (TS28, knock-in reporter) PMID:24194600
- Strn4: (TS28, knock-in reporter) PMID:24194600
- Stx2 (syntaxin 2): (TS28, knock-in reporter) PMID:24194600
- Stxbp1: (TS28, knock-in reporter) PMID:24194600
- Sugt1: (TS28, knock-in reporter) PMID:24194600
- Sulf1: (TS28, RT-PCR) PMID:17593974
- Sulf2: (TS28, RT-PCR) PMID:17593974
- Sumo1 (small ubiquitin-like modifier 1): (TS28, knock-in reporter) PMID:24194600
- Susd6: (TS28, knock-in reporter) PMID:24194600
- Tac2: (TS28, RT-PCR)
- Tac4: (TS28, RT-PCR) PMID:12383518
- Tacr3: (TS28, RT-PCR)
- Tank: (TS28, RT-PCR)
- Tbxa2r: (TS28, RT-PCR)
- Tex2: (TS28, knock-in reporter) PMID:24194600
- Tfb2m: (TS28, RT-PCR)
- Tff3: (TS28, RT-PCR)
- Tgfa: (TS28, RT-PCR)
- Tgm2: (TS28, RT-PCR) PMID:15857675
- Thbs1: (TS28, knock-in reporter) PMID:24194600
- Thra: (TS28, knock-in reporter) PMID:24194600
- Timm10b: (TS28, knock-in reporter) PMID:24194600
- Timm22: (TS28, knock-in reporter) PMID:24194600
- Timp3: (TS28, knock-in reporter) PMID:24194600
- Tjp1: (TS28, RT-PCR)
- Tkt (transketolase): (TS28, RT-PCR)
- Tlcd5 (TLC domain containing 5): (TS28, knock-in reporter) PMID:24194600
- Tmco6: (TS28, knock-in reporter) PMID:24194600
- Tmem106b: (TS28, knock-in reporter) PMID:24194600
- Tmem129: (TS28, knock-in reporter) PMID:24194600
- Tmem184a (transmembrane protein 184a): (TS28, RT-PCR) PMID:19097053; (TS28, western) PMID:19097053
- Tmem184b: (TS28, knock-in reporter) PMID:24194600
- Tmem222: (TS28, knock-in reporter) PMID:24194600
- Tmem26: (TS28, RT-PCR) PMID:21980401
- Tmpo (thymopoietin): (TS28, RT-PCR)
- Tmub2: (TS28, knock-in reporter) PMID:24194600
- Tmx2: (TS28, knock-in reporter) PMID:24194600
- Tnf: (TS28, RT-PCR)
- Tnfrsf1a: (TS28, knock-in reporter) PMID:24194600
- Tnks2: (TS28, knock-in reporter) PMID:24194600
- Tnni2: (TS28, knock-in reporter) PMID:24194600
- Tnpo2: (TS28, knock-in reporter) PMID:24194600
- Tnxb: (TS28, knock-in reporter) PMID:24194600
- Toe1: (TS28, knock-in reporter) PMID:24194600
- Top3a: (TS28, knock-in reporter) PMID:24194600
- Tor1aip1: (TS28, knock-in reporter) PMID:24194600
- Tox4: (TS28, knock-in reporter) PMID:24194600
- Tpcn1: (TS28, knock-in reporter) PMID:24194600
- Tpsab1: (TS28, RT-PCR)
- Trac (T cell receptor alpha constant): (TS28, RT-PCR)
- Trbv14: (TS28, RT-PCR)
- Trib1: (TS28, knock-in reporter) PMID:24194600
- Trib2: (TS28, knock-in reporter) PMID:24194600
- Trim39: (TS28, knock-in reporter) PMID:24194600
- Trit1: (TS28, knock-in reporter) PMID:24194600
- Trp53: (TS28, RT-PCR)
- Trp63: (TS27, immunohistochemistry) PMID:37919421
- Trpc6: (TS28, knock-in reporter) PMID:24194600
- Tsg101: (TS28, RT-PCR)
- Tspan18: (TS28, knock-in reporter) PMID:24194600
- Ttc9: (TS28, western) PMID:22917536
- Tubb2a: (TS28, RT-PCR)
- Tubb4a: (TS28, RT-PCR)
- Tubb5: (TS28, RT-PCR)
- Twist2: (TS28, knock-in reporter) PMID:24194600
- Txnip: (TS28, knock-in reporter) PMID:24194600
- Tyro3: (TS28, northern) PMID:8889809
- Ube2a: (TS28, knock-in reporter) PMID:24194600
- Ube2b: (TS28, knock-in reporter) PMID:24194600
- Ube2e2 (ubiquitin-conjugating enzyme E2E 2): (TS28, knock-in reporter) PMID:24194600
- Ube2h: (TS28, RT-PCR)
- Ube2j1: (TS28, knock-in reporter) PMID:24194600
- Ube2m: (TS28, knock-in reporter) PMID:24194600
- Ube2q1: (TS28, RT-PCR) PMID:23108111
- Ube3c: (TS28, knock-in reporter) PMID:24194600
- Usp10: (TS28, RT-PCR)
- Usp17la: (TS28, RT-PCR)
- Usp2: (TS28, knock-in reporter) PMID:24194600
- Usp3: (TS28, knock-in reporter) PMID:24194600
- Usp38: (TS28, knock-in reporter) PMID:24194600
- Utrn: (TS28, RT-PCR)
- Vamp8: (TS28, knock-in reporter) PMID:24194600
- Vcl: (TS28, RT-PCR)
- Vegfa (vascular endothelial growth factor A): (TS28, RT-PCR)
- Vegfb: (TS28, RT-PCR)
- Vil1: (TS28, RT-PCR)
- Vim: (TS28, northern) PMID:8170478
- Vps35: (TS28, RT-PCR)
- Vps39: (TS28, knock-in reporter) PMID:24194600
- Vti1a: (TS28, knock-in reporter) PMID:24194600
- Wap: (TS28, RT-PCR)
- Wbp1l: (TS28, knock-in reporter) PMID:24194600
- Wdr12: (TS28, knock-in reporter) PMID:24194600
- Wfdc18: (TS28, northern) PMID:11283268; (TS26, RNA in situ) PMID:30089273; 1 more
- Whamm: (TS28, knock-in reporter) PMID:24194600
- Wnt1: (TS28, RT-PCR)
- Wnt10a: (TS28, northern) PMID:8875992
- Wnt10b: (TS28, RNase protection) PMID:8875992; (TS28, northern) PMID:8875992; 1 more
- Wnt11 (WNT family member 11): (TS28, RT-PCR); (TS28, knock-in reporter) PMID:24194600
- Wnt3: (TS28, RT-PCR)
- Wnt5a: (TS28, RT-PCR)
- Wnt5b: (TS28, RT-PCR)
- Wnt9b: (TS28, northern) PMID:12573259
- Xiap: (TS28, RT-PCR)
- Xk: (TS28, knock-in reporter) PMID:24194600
- Xpnpep3: (TS28, knock-in reporter) PMID:24194600
- Xpot: (TS28, knock-in reporter) PMID:24194600
- Xrcc1: (TS28, RT-PCR)
- Ypel3: (TS28, knock-in reporter) PMID:24194600
- Ywhah: (TS28, RT-PCR)
- Ywhaq: (TS28, RT-PCR)
- Ywhaz: (TS28, western) PMID:29118970; (TS28, RT-PCR)
- Zbtb43: (TS28, knock-in reporter) PMID:24194600
- Zdbf2: (TS28, RT-PCR) PMID:24589776
- Zfp106: (TS28, northern) PMID:27418600
- Zfp354a: (TS28, RT-PCR)
- Zfp36: (TS28, RT-PCR)
- Zfp36l1: (TS28, RT-PCR)
- Zfp36l2 (zinc finger protein 36, C3H type-like 2): (TS28, northern) PMID:19633199
- Zfp60: (TS28, knock-in reporter) PMID:24194600
- Zfp961: (TS28, knock-in reporter) PMID:24194600
- Zfyve21: (TS28, knock-in reporter) PMID:24194600
- Zic2: (TS28, RT-PCR)
- Zrsr2 (zinc finger (CCCH type), RNA binding motif and serine/arginine rich 2): (TS28, RT-PCR)

Further genes annotated to more specific terms (41):
Rspo1, Nrg4, Med1, Ncoa1, Esr2, Cntfr, Brd2, Tac1, Smad1, Zfp157, Tnc, Procr, Cenpx, Dapk3, Hmga2, Erbb4, Lamb1, Twist1, Plpp3, Tdg, Krt2, Smad5, Ar, Rarb, Lrp5,
Acta2, Pdgfra, Trim25, Dact1, Ptch1, Epcam, Gli3, Ntrk2, Lypd3, Dnmt1, Tubb3, Lef1, Cdh2, Mir206, Fn1, Smad9
